Lymphadenitis
Homo sapiens, Harmonizome dataset DisGeNET Gene-Disease Associations

Link: https://www.disgenet.org/browser/0/1/0/C0024205
Set type: disease
Association: gene-disease associations curated from genetic association studies
Measurement: genetic association by data aggregation from genome-wide association and other genetic association studies

Genes (52):
ABCB1 AGO2 AKT1 ALPK1 BCL2 CCL18 CCL19 CCN6 CD68 CX3CR1 CXCL10 CXCL9 CXCR4 CYBA CYBB CYP24A1 ETS1 FCRL4 HP HPD IFNG IFNGR1 IL10 IL12RB1 IL1B
IL2 IL3RA IL4 KDM5B LOC102723407 LOC102724971 MEFV MYD88 NCAPG2 NCF1 NCF2 NMT1 NTM PDK1 PDLIM7 PLK1 PTEN RAG1 RAG2 SEMA6A SOCS1 SOCS3 TBC1D9 TNFRSF1A TNFRSF8
VSX1 ZAP70
